Disease: congenital muscular dystrophy-dystroglycanopathy type A2
Species: Xenopus tropicalis
Database: Alliance of Genome Resources disease annotations
Description: A congenital muscular dystrophy-dystroglycanopathy type A that has material basis in homozygous or compound heterozygous mutation in POMT2 on 14q24.3.
Identifier: DOID:0111240
Synonyms: congenital muscular dystrophy-dystroglycanopathy with brain and eye anomalies, type A2; MDDGA2; muscular dystrophy-dystroglycanopathy (congenital with brain and eye anomalies), type A, 2; Walker-Warburg syndrome or muscle-eye-brain disease, POMT2-related
Parent terms: is a congenital muscular dystrophy-dystroglycanopathy type A
Evidence codes: IEA electronic annotation

Associated genes (1):
- pomt2 (protein-O-mannosyltransferase 2): implicated via orthology, IEA based on POMT2 (Hsa)
